Organism: Sus scrofa
Source: Gene Ontology annotations
Aspect: cellular component
Evidence codes: IEA electronic annotation

Genes annotated directly: located in, IEA (27):
- A0A8W4FLU3
- CA4 (carbonic anhydrase 4)
- CDC50A (cell division cycle 50 P4-ATPase accessory subunit A)
- DMBT1 (deleted in malignant brain tumors 1)
- ECE2 (endothelin converting enzyme 2)
- ITPR1 (inositol 1,4,5-trisphosphate receptor type 1)
- ITPR2 (inositol 1,4,5-trisphosphate receptor type 2)
- ITPR3 (inositol 1,4,5-trisphosphate receptor type 3)
- KIF1A (kinesin family member 1A)
- KIF1B (kinesin family member 1B)
- PAM (peptidylglycine alpha-amidating monooxygenase)
- PTPRN (protein tyrosine phosphatase receptor type N)
- PTPRN2 (protein tyrosine phosphatase receptor type N2)
- RAB11FIP5 (RAB11 family interacting protein 5)
- RPH3AL (rabphilin 3A like (without C2 domains))
- SCG3 (secretogranin III)
- SCGN (secretagogin, EF-hand calcium binding protein)
- SLC30A5 (solute carrier family 30 member 5)
- SLC30A8 (solute carrier family 30 member 8)
- SNTB2 (syntrophin beta 2)
- SORL1 (sortilin related receptor 1)
- SPRED2 (sprouty related EVH1 domain containing 2)
- SYT10 (synaptotagmin 10)
- SYT3 (synaptotagmin 3)
- SYT6 (synaptotagmin 6)
- SYT9 (synaptotagmin 9)
- SYTL4 (synaptotagmin like 4)

Further genes annotated to more specific terms (123):
A0A8W4F9H1, AFTPH, AMPH, ANP32E, AP1B1, AP1G1, AP1G2, AP1M1, AP1M2, AP1S1, AP1S2, AP1S3, AP2B1, AP4B1, ARPC2, ATM, ATP2B1, ATP6AP2, ATP6V0A1, ATP6V0C, ATP6V1B2, ATP6V1C1, ATP6V1F, ATP6V1G1, ATP6V1G2,
ATP6V1G3, BCL2L1, BORCS5, BTBD8, CIDEB, CLBA1, CLCN3, CLTA, CLTB, CLTC, CPLX3, DLG2, DOC2A, DTNBP1, FGD4, GOSR2, GPR151, ICA1, KLHL12, LAMP5, LRRK2, MCTP1, MCTP2, OTOF, PDCD6,
PEF1, PHAF1, PHF24, PTPRF, RAB26, RAB3A, RAB5A, RASSF9, RPH3A, SAR1A, SAR1B, SCAMP1, SCAMP5, SCAP, SEC13, SEC16A, SEC16B, SEC23A, SEC23B, SEC23IP, SEC24A, SEC24B, SEC24C, SEC24D, SEC31A,
SEC31B, SEMA4C, SLC17A5, SLC17A6, SLC17A7, SLC17A8, SLC18A1, SLC18A2, SLC18A3, SLC18B1, SLC32A1, SLC35D3, SLC35F1, SLC35G2, SLC9B2, SNAPIN, SNCA, SREBF1, SREBF2, STX12, STX17, STX1A, SV2A, SV2B, SV2C,
SVOP, SYN2, SYN3, SYNDIG1, SYNRG, SYP, SYPL1, SYT1, SYT12, SYT13, SYT2, SYT5, SYT7, SYT8, TAFA4, TMED7, TMEM163, UNC13A, UNC13C, USO1, VMA21, VTI1A, VTI1B

GO term: transport vesicle membrane
The lipid bilayer surrounding a transport vesicle.
Identifier: GO:0030658
Synonyms: constitutive secretory pathway transport vesicle membrane
Parent terms: is a cytoplasmic vesicle membrane; is a bounding membrane of organelle; part of transport vesicle
Child terms with annotated genes: ER to Golgi transport vesicle membrane (30); trans-Golgi network transport vesicle membrane (18); cytoplasmic side of transport vesicle membrane (1); exocytic vesicle membrane (79)
